Organism: Homo sapiens
Source: Enrichr library Rummagene signatures
Set type: gene sets mined from supplementary tables of open-access papers
Resource: https://rummagene.com/

Labelled up (63):
- ANLN (anillin, actin binding protein)
- ASPM (assembly factor for spindle microtubules)
- AURKA (aurora kinase A)
- AURKB (aurora kinase B)
- BIRC5 (baculoviral IAP repeat containing 5)
- BORA (BORA aurora kinase A activator)
- BUB1 (BUB1 mitotic checkpoint serine/threonine kinase)
- BUB1B (BUB1 mitotic checkpoint serine/threonine kinase B)
- CCNB2 (cyclin B2)
- CCND1 (cyclin D1)
- CCNF (cyclin F)
- CDC20 (cell division cycle 20)
- CDC25A (cell division cycle 25A)
- CDC25C (cell division cycle 25C)
- CDC45 (cell division cycle 45)
- CDC6 (cell division cycle 6)
- CDCA2 (cell division cycle associated 2)
- CDCA3 (cell division cycle associated 3)
- CDCA5 (cell division cycle associated 5)
- CDK1 (cyclin dependent kinase 1)
- CDKN3 (cyclin dependent kinase inhibitor 3)
- CENPE (centromere protein E)
- CENPF (centromere protein F)
- CEP55 (centrosomal protein 55)
- ERCC6L (ERCC excision repair 6 like DNA helicase)
- ESCO2 (establishment of sister chromatid cohesion N-acetyltransferase 2)
- FOXM1 (forkhead box M1)
- GINS1 (GINS complex subunit 1)
- HJURP (Holliday junction recognition protein)
- KIF11 (kinesin family member 11)
- KIF15 (kinesin family member 15)
- KIF18B (kinesin family member 18B)
- KIF20B (kinesin family member 20B)
- KIF2C (kinesin family member 2C)
- KNL1 (kinetochore scaffold 1)
- KNSTRN (kinetochore localized astrin (SPAG5) binding protein)
- KNTC1 (kinetochore associated 1)
- MCM10 (minichromosome maintenance 10 replication initiation factor)
- MCM8 (minichromosome maintenance 8 homologous recombination repair factor)
- MKI67 (marker of proliferation Ki-67)
- MMP1 (matrix metallopeptidase 1)
- NDC80 (NDC80 kinetochore complex component)
- NEK2 (NIMA related kinase 2)
- NUF2 (NUF2 component of NDC80 kinetochore complex)
- OIP5 (Opa interacting protein 5)
- PBK (PDZ binding kinase)
- PKMYT1 (protein kinase, membrane associated tyrosine/threonine 1)
- PLK1 (polo like kinase 1)
- PTTG1 (PTTG1 regulator of sister chromatid separation, securin)
- PTTG2 (pituitary tumor-transforming 2)
- PTTG3P (pituitary tumor-transforming 3, pseudogene)
- SACK1D (scaffolding CK1 anchoring protein D)
- SGO1 (shugoshin 1)
- SHCBP1 (SHC binding and spindle associated 1)
- SKA1 (spindle and kinetochore associated complex subunit 1)
- SKA3 (spindle and kinetochore associated complex subunit 3)
- SPAG5 (sperm associated antigen 5)
- SPC24 (SPC24 component of NDC80 kinetochore complex)
- SPC25 (SPC25 component of NDC80 kinetochore complex)
- STIL (STIL centriolar assembly protein)
- TOP2A (DNA topoisomerase II alpha)
- TPX2 (TPX2 microtubule nucleation factor)
- XRCC2 (X-ray repair cross complementing 2)

Set: PMC6714083-13287 2019 1383 MOESM4 ESM.xlsx-Up Gene exprs-Gene Symbol
Study: PMC6714083
